# IgM immunoglobulin complex

Organism: Homo sapiens
Source: Gene Ontology annotations
Aspect: cellular component
Evidence codes: NAS non-traceable author statement

A protein complex composed of two identical immunoglobulin heavy chains of the IgM isotype and two identical immunoglobulin light chains, held together by disulfide bonds, and in its circulating form complexed with J chain in polymeric forms. An IgM immunoglobulin complex may be embedded in the plasma membrane or present in the extracellular space, in mucosal areas or other tissues, or circulating in the blood or lymph.

Genes annotated directly (6):
- IGHM (immunoglobulin heavy constant mu): part of, NAS PMID:20176268
- IGKC (immunoglobulin kappa constant): part of, NAS PMID:20176268
- IGLC1 (immunoglobulin lambda constant 1): part of, NAS PMID:20176268
- IGLC3 (immunoglobulin lambda constant 3 (Kern-Oz+ marker)): part of, NAS PMID:20176268
- IGLC6 (immunoglobulin lambda constant 6): part of, NAS PMID:20176268
- IGLC7 (immunoglobulin lambda constant 7): part of, NAS PMID:20176268

Further genes annotated to more specific terms (4):
CD79A, CD79B, IGKV3-20, JCHAIN

Identifier: GO:0071753
Parent terms: is a immunoglobulin complex
Child terms with annotated genes: IgM immunoglobulin complex, circulating (3); IgM B cell receptor complex (3)
